MB (Homo sapiens): relations recorded in curated interaction databases

MB interacts with ANK1 (IntAct/BioGRID) [PMID 28514442, 33961781]; APP (BioGRID) [PMID 21832049]; CHD3 (BioGRID) [PMID 28977666]; CHD4 (BioGRID) [PMID 28977666]; CORT (IntAct/BioGRID) [PMID 28514442, 33961781]; GOT2 (BioGRID) [PMID 35831314]; HSPB2 (IntAct/BioGRID) [PMID 26465331]; LYPLAL1 (BioGRID) [PMID 35831314]; MAML2 (BioGRID) [PMID 33961781]; NQO1 (BioGRID) [PMID 35831314]; PEBP1 (BioGRID) [PMID 35831314]; PPP1CA (IntAct) [PMID 25593058]; PSMD4 (BioGRID) [PMID 12601813]; RGS2 (BioGRID) [PMID 33961781]; YBEY (BioGRID) [PMID 33961781].